Organism: Homo sapiens
Source: miEAA, miRWalk GO mature

microRNAs (37):
hsa-let-7a-5p hsa-let-7d-5p hsa-let-7e-5p hsa-miR-100-5p hsa-miR-122-5p hsa-miR-1226-3p hsa-miR-133b hsa-miR-138-5p hsa-miR-139-5p hsa-miR-145-5p hsa-miR-152-3p hsa-miR-181b-5p hsa-miR-182-5p hsa-miR-183-5p hsa-miR-192-5p hsa-miR-194-5p hsa-miR-196a-5p hsa-miR-21-5p hsa-miR-215-5p hsa-miR-221-3p hsa-miR-223-3p hsa-miR-26b-5p hsa-miR-29a-3p hsa-miR-29b-3p hsa-miR-29c-3p
hsa-miR-30a-5p hsa-miR-320a-3p hsa-miR-335-5p hsa-miR-34a-5p hsa-miR-376a-3p hsa-miR-376c-3p hsa-miR-383-5p hsa-miR-484 hsa-miR-497-5p hsa-miR-7-5p hsa-miR-92a-3p hsa-miR-99a-5p

microRNA set: GO0043559 insulin binding
